GO term: CTP salvage
Species: Dictyostelium discoideum
Database: Gene Ontology annotations
Description: Any process which produces cytidine 5'-triphosphate (CTP) from derivatives of it, without de novo synthesis.
Identifier: GO:0044211
Synonyms: CTP biosynthetic process via salvage pathway; cytidine 5'-triphosphate salvage
Parent terms: is a CTP biosynthetic process; is a pyrimidine ribonucleotide salvage
Aspect: biological process
Evidence codes: IEA electronic annotation

Genes annotated directly: involved in, IEA (4):
- udkA (uridine kinase)
- udkB (uridine kinase)
- udkC (adenylate cyclase domain-containing protein)
- udkD (adenylate cyclase domain-containing protein)
